Disease: mitochondrial DNA depletion syndrome 19
Species: Rattus norvegicus
Database: Alliance of Genome Resources disease annotations
Description: A mitochondrial DNA depletion syndrome that has material basis in compound heterozygous mutation in the SLC25A10 gene on chromosome 17q25.3.
Identifier: DOID:0070450
Synonyms: MTDPS19; SLC25A10-RELATED CONDITION
Parent terms: is a autosomal recessive disease; is a mitochondrial DNA depletion syndrome
Evidence codes: IEA electronic annotation

Associated genes (1):
- Slc25a10 (solute carrier family 25 member 10): implicated via orthology, IEA based on SLC25A10 (Hsa)
